Organism: Homo sapiens
Source: miEAA, miRTarBase mature

microRNAs (38):
- hsa-miR-519a-5p
- hsa-miR-3153
- hsa-miR-519b-5p
- hsa-miR-3123
- hsa-miR-450a-1-3p
- hsa-miR-513a-3p
- hsa-miR-518d-5p
- hsa-miR-6780b-3p
- hsa-miR-6740-5p
- hsa-miR-6502-5p
- hsa-miR-519c-5p
- hsa-miR-518e-5p
- hsa-miR-526a-5p
- hsa-miR-6739-5p
- hsa-miR-5691
- hsa-miR-523-5p
- hsa-miR-522-5p
- hsa-miR-1301-5p
- hsa-miR-518f-5p
- hsa-miR-4704-3p
- hsa-miR-887-5p
- hsa-miR-6513-5p
- hsa-miR-6733-5p
- hsa-miR-3122
- hsa-miR-6805-3p
- hsa-miR-513c-3p
- hsa-miR-3606-3p
- hsa-miR-520g-5p
- hsa-miR-4711-5p
- hsa-miR-554
- hsa-miR-4780
- hsa-miR-3913-5p
- hsa-miR-188-5p
- hsa-miR-520c-5p
- hsa-miR-4668-5p
- hsa-miR-4282
- hsa-miR-3925-5p
- hsa-miR-6866-3p

microRNA set: DYRK4
